Organism: Mus musculus
Source: miEAA, miRTarBase mature

microRNAs (2):
- mmu-miR-124-3p
- mmu-miR-17-5p

microRNA set: Adam17
